Compounds and their targets, Probes & Drugs
Organism: Homo sapiens
Each line gives the genes, then the name.

IDO1 (biochemical pActivity 4.47; cellular pActivity 4.83) -> (Rac)-NLG-8189
IDO1 (biochemical pActivity 4.5); CYP11B1 (cellular pActivity 8.32); CYP11B2 (cellular pActivity 7.96) -> PD179530
IDO1 (biochemical pActivity 4.52; cellular pActivity 5.17) -> PD188253
IDO1 (biochemical pActivity 4.5; cellular pActivity 4.71) -> PD242431
IDO1 (biochemical pActivity 4.6) -> MITOMYCIN
IDO1 (biochemical pActivity 4.64); RORC (biochemical pActivity 4.45); LMNA (biochemical pActivity 4.9) -> ENILCONAZOLE
IDO1 (biochemical pActivity 4.69) -> PD181564
IDO1 (biochemical pActivity 4.72; cellular pActivity 5.58) -> PD188247
IDO1 (biochemical pActivity 4.77) -> PD187129
IDO1 (biochemical pActivity 4.77; cellular pActivity 5.14) -> A22 hydrochloride
IDO1 (biochemical pActivity 4.8) -> PORFIROMYCIN
IDO1 (biochemical pActivity 4.82) -> PD181831
IDO1 (biochemical pActivity 4.82) -> KM04416
IDO1 (biochemical pActivity 4.82; cellular pActivity 4.82) -> PD182422
IDO1 (biochemical pActivity 4.88) -> S-Benzyl-brassinin
IDO1 (biochemical pActivity 4.89; cellular pActivity 5.7) -> PD188249
IDO1 (biochemical pActivity 4.8; cellular pActivity 4.3) -> PD181855
IDO1 (biochemical pActivity 4.8; cellular pActivity 5.6) -> PD188219
IDO1 (biochemical pActivity 4.9) -> PD181596
IDO1 (biochemical pActivity 4.9) -> PD181878
IDO1 (biochemical pActivity 4.95; cellular pActivity 7.17) -> C 82
IDO1 (biochemical pActivity 4.96; cellular pActivity 5.66) -> PD188255
IDO1 (biochemical pActivity 4.97; cellular pActivity 5.04) -> PD241920
IDO1 (biochemical pActivity 5.07); TDO2 (biochemical pActivity 5.86) -> PD242934
IDO1 (biochemical pActivity 5.12) -> PD180772
IDO1 (biochemical pActivity 5.19) -> PD165358
IDO1 (biochemical pActivity 5.1; cellular pActivity 4.21) -> IDO1IN1
IDO1 (biochemical pActivity 5.26) -> PMID29473428-Compound-14
IDO1 (biochemical pActivity 5.26) -> PMID29473428-Compound-15
IDO1 (biochemical pActivity 5.26) -> PD182258
IDO1 (biochemical pActivity 5.28; cellular pActivity 4.22) -> PD179671
IDO1 (biochemical pActivity 5.32; cellular pActivity 5.46) -> PD179672
IDO1 (biochemical pActivity 5.34; cellular pActivity 5.85) -> PD188241
IDO1 (biochemical pActivity 5.35) -> PD181895
IDO1 (biochemical pActivity 5.36) -> ALPHA-LAPACHONE
IDO1 (biochemical pActivity 5.37); CTH (biochemical pActivity 5.2) -> PD011795
IDO1 (biochemical pActivity 5.3; cellular pActivity 4.82); CASP6 (biochemical pActivity 5.59); SBMC (biochemical pActivity 4.43) -> NSC228150
IDO1 (biochemical pActivity 5.4) -> PD181911
IDO1 (biochemical pActivity 5.43) -> PD230140
IDO1 (biochemical pActivity 5.45); TDO2 (biochemical pActivity 5.94) -> IDO1/TDO-IN-4
